Relations of Homo sapiens CLPP in curated interaction databases, through Pathway Commons

CLPP interacts with AAAS (BioGRID) [PMID 32628020]; AARS2 (BioGRID) [PMID 31056398, 32628020, 34079125]; AASS (BioGRID) [PMID 32628020]; ABAT (BioGRID) [PMID 31056398]; ABCB10 (BioGRID) [PMID 31056398, 32628020]; ABCB7 (BioGRID) [PMID 31056398, 32628020]; ABCG2 (BioGRID) [PMID 33961781]; ABHD10 (BioGRID) [PMID 31056398, 32628020]; ABI2 (IntAct/BioGRID) [PMID 32296183]; ACAA2 (BioGRID) [PMID 31056398, 32628020]; ACAD10 (BioGRID) [PMID 31056398]; ACAD9 (BioGRID) [PMID 31056398, 32628020, 32877691]; ACADM (IntAct/BioGRID) [PMID 26058080, 31056398, 32628020]; ACADSB (IntAct/BioGRID) [PMID 26058080, 31056398, 32628020]; ACADVL (BioGRID) [PMID 31056398, 32628020]; ACAT1 (BioGRID) [PMID 31056398, 32628020]; ACO2 (IntAct/BioGRID) [PMID 26058080, 31056398, 32628020]; ACOT1 (BioGRID) [PMID 32628020]; ACOT9 (BioGRID) [PMID 32628020]; ACSF3 (BioGRID) [PMID 32628020]; ACSL3 (BioGRID) [PMID 32628020]; ACSS1 (IntAct/BioGRID) [PMID 26058080, 31056398, 32628020]; AFG3L2 (BioGRID) [PMID 31056398, 32628020]; AGPAT1 (BioGRID) [PMID 32628020]; AGPAT5 (BioGRID) [PMID 32628020].
CLPP interacts with AIFM1 (IntAct/BioGRID) [PMID 29568061, 31056398, 32628020]; AK3 (IntAct/BioGRID) [PMID 26058080, 31056398, 32628020]; AK4 (IntAct/BioGRID) [PMID 26058080, 32628020]; ALAS1 (IntAct/BioGRID) [PMID 26058080, 32628020]; ALDH1B1 (BioGRID) [PMID 32628020]; ALDH1L2 (BioGRID) [PMID 31056398, 32628020]; ALDH2 (BioGRID) [PMID 31056398, 32628020]; ALDH4A1 (IntAct/BioGRID) [PMID 26058080, 31056398, 32628020]; ALDH5A1 (BioGRID) [PMID 32628020]; ALDH6A1 (BioGRID) [PMID 31056398, 32628020]; ALDH7A1 (BioGRID) [PMID 32628020]; ALG12 (BioGRID) [PMID 32628020]; ALG6 (BioGRID) [PMID 32628020]; ANGEL2 (BioGRID) [PMID 32628020]; ANP32E (BioGRID) [PMID 32628020]; AP3M1 (BioGRID) [PMID 32628020]; AP3S1 (BioGRID) [PMID 32628020]; APOBEC3C (BioGRID) [PMID 32628020]; APP (IntAct) [PMID 32814053]; ARF5 (BioGRID) [PMID 32628020]; ARG2 (BioGRID) [PMID 31056398, 32628020]; ARL2 (BioGRID) [PMID 32628020]; ARL6IP5 (BioGRID) [PMID 32628020]; ARNT2 (IntAct/BioGRID) [PMID 28514442]; ASS1 (BioGRID) [PMID 32628020].
CLPP interacts with ATP5F1A (BioGRID) [PMID 32628020]; ATP5F1B (BioGRID) [PMID 32628020]; ATP5F1C (BioGRID) [PMID 32628020]; ATP5MG (BioGRID) [PMID 32628020]; ATP5MK (IntAct/BioGRID) [PMID 26058080, 32628020]; ATP5PB (BioGRID) [PMID 32628020]; ATP5PF (BioGRID) [PMID 32628020]; ATP9A (BioGRID) [PMID 32628020]; ATPAF1 (BioGRID) [PMID 31056398, 32628020]; ATPAF2 (BioGRID) [PMID 31056398, 32628020]; ATXN3 (IntAct) [PMID 32814053]; AUH (BioGRID) [PMID 32877691]; AURKAIP1 (IntAct/BioGRID) [PMID 29568061]; BCKDHA (BioGRID) [PMID 31056398, 32628020]; BCKDHB (BioGRID) [PMID 31056398, 32628020]; BCS1L (BioGRID) [PMID 31056398, 32628020]; BIRC5 (DIP) [PMID 27389535]; BLVRA (BioGRID) [PMID 32628020]; BMAL2 (IntAct/BioGRID) [PMID 28514442]; BSG (BioGRID) [PMID 32628020]; C14orf119 (IntAct/BioGRID) [PMID 32296183]; C1QBP (BioGRID) [PMID 32877691]; C8orf82 (BioGRID) [PMID 31056398, 32628020]; CARS2 (IntAct/BioGRID) [PMID 26058080, 31056398, 32628020]; CBR4 (IntAct/BioGRID) [PMID 26058080].
CLPP interacts with CDC45 (BioGRID) [PMID 32628020]; CDIPT (BioGRID) [PMID 32628020]; CDK5RAP1 (BioGRID) [PMID 31056398]; CDS2 (IntAct/BioGRID) [PMID 26058080, 32628020]; CFTR (IntAct) [PMID 36012204]; CHCHD3 (BioGRID) [PMID 30877431, 31056398]; CLIC4 (BioGRID) [PMID 31056398]; CLPTM1 (BioGRID) [PMID 32628020]; CLPX (IntAct/DIP/BioGRID/HPRD) [PMID 11923310, 26058080, 27389535, 32628020]; CLUH (BioGRID) [PMID 32628020]; CLYBL (BioGRID) [PMID 31056398, 32628020]; COL11A1 (BioGRID) [PMID 31536960]; COL6A1 (BioGRID) [PMID 31536960]; COQ3 (IntAct/BioGRID) [PMID 26058080, 32628020]; COQ6 (BioGRID) [PMID 31056398, 32628020]; COQ7 (DIP) [PMID 27389535]; COQ8A (BioGRID) [PMID 31056398, 32628020]; COQ8B (BioGRID) [PMID 32628020]; COX11 (BioGRID) [PMID 32628020]; COX14 (IntAct/BioGRID) [PMID 29568061]; COX4I1 (BioGRID) [PMID 31056398, 32628020, 34079125]; COX5A (IntAct/BioGRID) [PMID 26058080, 31056398, 32628020]; COX5B (IntAct/BioGRID) [PMID 26058080, 31056398, 32628020]; COX6A1 (IntAct/BioGRID) [PMID 26058080]; COX6C (BioGRID) [PMID 32628020].
CLPP interacts with COX7C (IntAct/BioGRID) [PMID 26058080]; COX8A (BioGRID) [PMID 34079125]; CPOX (BioGRID) [PMID 31056398]; CPT2 (BioGRID) [PMID 32628020]; CRAT (BioGRID) [PMID 31056398]; CS (IntAct/BioGRID) [PMID 26058080, 32628020, 32877691, 34079125]; CTBP2 (BioGRID) [PMID 32628020]; DAP3 (BioGRID) [PMID 32628020]; DARS2 (BioGRID) [PMID 32628020]; DBT (BioGRID) [PMID 32628020]; DCAKD (BioGRID) [PMID 31056398]; DCXR (BioGRID) [PMID 32628020]; DDX54 (BioGRID) [PMID 32628020]; DERL1 (BioGRID) [PMID 32628020]; DHRS4 (BioGRID) [PMID 31056398]; DHRS7B (BioGRID) [PMID 32628020]; DHTKD1 (BioGRID) [PMID 31056398, 32628020]; DHX30 (BioGRID) [PMID 32628020]; DHX37 (BioGRID) [PMID 32628020]; DHX40 (BioGRID) [PMID 32628020]; DLAT (BioGRID) [PMID 32628020]; DLST (BioGRID) [PMID 32628020]; DNAJA1 (BioGRID) [PMID 32628020]; DNAJA3 (BioGRID) [PMID 32628020, 33957083]; DNAJC10 (BioGRID) [PMID 32628020].
CLPP interacts with DNAJC11 (BioGRID) [PMID 32628020]; DNAJC19 (DIP/BioGRID) [PMID 27389535, 32628020]; DNM2 (IntAct) [PMID 32814053]; DOLPP1 (BioGRID) [PMID 32628020]; DPM1 (BioGRID) [PMID 32628020]; DSTN (BioGRID) [PMID 32628020]; DTX2 (IntAct/BioGRID) [PMID 32296183]; DUT (BioGRID) [PMID 32628020]; EARS2 (BioGRID) [PMID 31056398, 32628020]; ECH1 (BioGRID) [PMID 32628020]; ECHS1 (BioGRID) [PMID 31056398, 32628020]; ECI1 (BioGRID) [PMID 32628020]; ECI2 (BioGRID) [PMID 32628020]; ECSIT (IntAct/BioGRID) [PMID 26186194, 28514442, 31056398, 32628020]; EFEMP1 (IntAct/BioGRID) [PMID 32296183]; EFEMP2 (IntAct/BioGRID) [PMID 32296183]; EGFR (BioGRID) [PMID 24797263]; ELAC2 (BioGRID) [PMID 32628020]; ELOVL1 (BioGRID) [PMID 32628020]; EMC3 (BioGRID) [PMID 32628020]; ERAL1 (BioGRID) [PMID 31056398, 32628020]; ERGIC2 (BioGRID) [PMID 32628020]; ESR1 (BioGRID) [PMID 23403292]; ETFA (BioGRID) [PMID 32628020]; ETFB (BioGRID) [PMID 31056398, 32628020].
CLPP interacts with ETFRF1 (BioGRID) [PMID 32628020]; EXD2 (BioGRID) [PMID 32877691]; FAF2 (BioGRID) [PMID 32628020]; FASTKD2 (BioGRID) [PMID 31056398, 32628020]; FASTKD5 (BioGRID) [PMID 31056398, 32628020, 32877691]; FBXO17 (IntAct/BioGRID) [PMID 26186194, 28514442]; FBXO7 (BioGRID) [PMID 32628020]; FBXW11 (BioGRID) [PMID 25900982]; FDPS (IntAct/BioGRID) [PMID 28514442]; FDX1 (IntAct/BioGRID) [PMID 26058080]; FDXR (BioGRID) [PMID 32628020]; FECH (IntAct/BioGRID) [PMID 26058080, 31056398, 32628020]; FLAD1 (BioGRID) [PMID 32628020]; FMC1 (BioGRID) [PMID 31056398, 32628020]; FOXRED1 (IntAct/BioGRID) [PMID 28514442, 31056398]; FUBP3 (BioGRID) [PMID 32628020]; FYTTD1 (BioGRID) [PMID 32628020]; GALK1 (BioGRID) [PMID 32628020]; GAP43 (BioGRID) [PMID 31536960]; GARS1 (BioGRID) [PMID 32628020]; GATB (BioGRID) [PMID 26058080, 31056398, 32628020]; GATC (BioGRID) [PMID 31056398, 32628020]; GATD3 (BioGRID) [PMID 32628020, 32877691]; GCDH (IntAct/BioGRID) [PMID 26058080, 31056398, 32628020]; GDAP1 (IntAct) [PMID 32814053].
CLPP interacts with GET1 (BioGRID) [PMID 32628020]; GFM1 (BioGRID) [PMID 31056398, 32628020, 32877691]; GH1 (IntAct) [PMID 17353931]; GLRX5 (BioGRID) [PMID 31056398, 32628020]; GLS (BioGRID) [PMID 31056398, 32628020]; GLUD1 (BioGRID) [PMID 31056398, 32628020]; GLUD2 (IntAct/BioGRID) [PMID 26058080]; GMFB (BioGRID) [PMID 35831314]; GNAI2 (BioGRID) [PMID 32628020]; GNAI3 (BioGRID) [PMID 32628020]; GNAS (BioGRID) [PMID 32628020]; GNB1 (BioGRID) [PMID 32628020]; GNPAT (BioGRID) [PMID 32628020]; GOLPH3 (BioGRID) [PMID 33961781]; GPR89A (BioGRID) [PMID 32628020]; GPR89B (BioGRID) [PMID 32628020]; GPT2 (BioGRID) [PMID 31056398, 32628020]; GPX4 (DIP) [PMID 27389535]; GRN (IntAct/BioGRID) [PMID 32296183]; GRPEL1 (BioGRID) [PMID 31056398, 32628020]; GRSF1 (BioGRID) [PMID 29395067, 31056398, 32628020]; GSTK1 (IntAct/BioGRID) [PMID 26058080, 32628020]; GTF2H3 (BioGRID) [PMID 32628020]; GTPBP10 (BioGRID) [PMID 31056398, 32628020]; GTPBP3 (BioGRID) [PMID 31056398, 32628020].
CLPP interacts with GUF1 (BioGRID) [PMID 31056398, 32628020]; HADH (BioGRID) [PMID 31056398, 32628020]; HADHA (BioGRID) [PMID 31536960, 32628020]; HARS2 (BioGRID) [PMID 31056398, 32628020]; HDHD5 (BioGRID) [PMID 32628020]; HERC2 (BioGRID) [PMID 32628020, 33961781]; HIBCH (BioGRID) [PMID 31056398, 32628020]; HIGD1A (BioGRID) [PMID 32628020]; HINT2 (BioGRID) [PMID 31056398, 32628020]; HLA-B (IntAct) [PMID 17353931]; HNRNPLL (BioGRID) [PMID 32628020]; HSCB (BioGRID) [PMID 33957083]; HSD17B10 (BioGRID) [PMID 31056398, 32628020]; HSD17B12 (BioGRID) [PMID 32628020]; HSD17B4 (IntAct/BioGRID) [PMID 26058080]; HSD17B8 (BioGRID) [PMID 31056398, 32628020]; HSDL1 (BioGRID) [PMID 32628020]; HSDL2 (BioGRID) [PMID 31056398, 32628020]; HSPA1L (BioGRID) [PMID 31056398, 32628020]; HSPA4 (BioGRID) [PMID 31536960]; HSPA9 (BioGRID) [PMID 32628020]; HSPD1 (IntAct/BioGRID) [PMID 29568061]; HSPE1 (BioGRID) [PMID 31056398, 32628020]; HTT (IntAct) [PMID 32814053]; IARS2 (BioGRID) [PMID 31056398, 32628020].
CLPP interacts with IBA57 (BioGRID) [PMID 31056398, 32628020]; IDE (BioGRID) [PMID 31056398, 32628020]; IDH2 (BioGRID) [PMID 32628020]; IDH3A (BioGRID) [PMID 31056398, 32628020]; IDH3B (IntAct/BioGRID) [PMID 26058080, 32628020]; IDI1 (BioGRID) [PMID 31056398]; ILVBL (BioGRID) [PMID 32628020]; IMMP1L (IntAct/BioGRID) [PMID 31617661]; IMMT (BioGRID) [PMID 32628020]; IMPDH1 (IntAct/BioGRID) [PMID 28514442]; IPO4 (BioGRID) [PMID 32628020]; ITPA (BioGRID) [PMID 32628020]; JPH3 (IntAct) [PMID 32814053]; KGD4 (BioGRID) [PMID 31056398, 32628020]; KRTAP10-1 (BioGRID) [PMID 32296183]; L2HGDH (BioGRID) [PMID 32628020]; LARS2 (BioGRID) [PMID 31056398, 32628020]; LDHB (BioGRID) [PMID 31536960]; LETM1 (BioGRID) [PMID 31056398, 32628020]; LMF2 (BioGRID) [PMID 32628020]; LONP1 (BioGRID) [PMID 32628020]; LPCAT1 (BioGRID) [PMID 32628020]; LPCAT3 (BioGRID) [PMID 32628020]; LPGAT1 (BioGRID) [PMID 32628020]; LRPPRC (BioGRID) [PMID 32628020, 32877691].
CLPP interacts with LRRK2 (IntAct) [PMID 31046837]; LYN (BioGRID) [PMID 32628020]; LYPLAL1 (BioGRID) [PMID 32628020]; LYRM4 (BioGRID) [PMID 31056398, 32628020]; LYRM7 (BioGRID) [PMID 31056398, 32628020]; MAPT (BioGRID) [PMID 36634849]; MARS2 (BioGRID) [PMID 31056398, 32628020]; MBOAT7 (BioGRID) [PMID 32628020]; MCM5 (BioGRID) [PMID 32628020]; MCUR1 (BioGRID) [PMID 32877691]; MDH2 (BioGRID) [PMID 31056398, 32628020, 32877691]; ME2 (BioGRID) [PMID 31536960, 32628020]; METTL15 (BioGRID) [PMID 32628020]; METTL17 (BioGRID) [PMID 31056398, 32877691]; MGME1 (BioGRID) [PMID 31056398, 32628020]; MGST3 (IntAct) [PMID 29568061]; MICOS13 (BioGRID) [PMID 32628020]; MICU2 (BioGRID) [PMID 31056398]; MLEC (BioGRID) [PMID 32628020]; MMAB (BioGRID) [PMID 31056398, 32628020]; MPDU1 (BioGRID) [PMID 32628020]; MPST (BioGRID) [PMID 31056398, 32628020]; MRM1 (BioGRID) [PMID 29568061]; MRM3 (BioGRID) [PMID 31056398, 32628020]; MRPL10 (BioGRID) [PMID 31056398, 32628020].
CLPP interacts with MRPL11 (BioGRID) [PMID 32877691]; MRPL12 (IntAct/BioGRID) [PMID 28514442, 31056398, 32628020]; MRPL14 (BioGRID) [PMID 31056398]; MRPL19 (BioGRID) [PMID 31056398, 32628020]; MRPL21 (BioGRID) [PMID 31056398, 32628020]; MRPL22 (BioGRID) [PMID 32628020]; MRPL23 (BioGRID) [PMID 32628020]; MRPL24 (BioGRID) [PMID 32628020]; MRPL28 (BioGRID) [PMID 32628020]; MRPL4 (BioGRID) [PMID 32628020]; MRPL40 (BioGRID) [PMID 31056398]; MRPL41 (BioGRID) [PMID 32628020]; MRPL43 (BioGRID) [PMID 32628020]; MRPL44 (BioGRID) [PMID 31056398, 32628020]; MRPL45 (BioGRID) [PMID 31056398, 32628020]; MRPL46 (BioGRID) [PMID 31056398, 32628020]; MRPL47 (BioGRID) [PMID 31056398, 32628020]; MRPL48 (BioGRID) [PMID 31056398, 32628020]; MRPL54 (BioGRID) [PMID 31056398]; MRPL55 (BioGRID) [PMID 31056398, 32628020]; MRPS10 (BioGRID) [PMID 32628020]; MRPS11 (BioGRID) [PMID 31056398, 32628020]; MRPS12 (BioGRID) [PMID 32877691]; MRPS15 (BioGRID) [PMID 31056398]; MRPS16 (BioGRID) [PMID 31056398].
CLPP interacts with MRPS17 (BioGRID) [PMID 31056398, 32628020]; MRPS2 (BioGRID) [PMID 32628020]; MRPS22 (BioGRID) [PMID 32628020]; MRPS23 (BioGRID) [PMID 31056398, 32628020]; MRPS24 (BioGRID) [PMID 31056398, 32628020]; MRPS25 (BioGRID) [PMID 31056398, 32628020]; MRPS26 (BioGRID) [PMID 31056398, 32628020, 32877691]; MRPS27 (BioGRID) [PMID 32628020]; MRPS28 (BioGRID) [PMID 31056398, 32628020]; MRPS30 (IntAct/BioGRID) [PMID 26186194, 28514442]; MRPS31 (BioGRID) [PMID 32628020]; MRPS34 (BioGRID) [PMID 32628020]; MRPS35 (BioGRID) [PMID 32628020]; MRPS5 (BioGRID) [PMID 32628020]; MRPS6 (BioGRID) [PMID 31056398, 32628020]; MRPS7 (BioGRID) [PMID 31056398, 32628020]; MRPS9 (BioGRID) [PMID 32628020]; MRRF (IntAct/BioGRID) [PMID 26058080, 31056398, 32628020]; MRS2 (BioGRID) [PMID 32628020]; MT-ATP8 (IntAct/BioGRID) [PMID 26058080]; MT-ND1 (IntAct/BioGRID) [PMID 26058080]; MTCH2 (BioGRID) [PMID 32628020]; MTFP1 (BioGRID) [PMID 32628020]; MTG2 (IntAct/BioGRID) [PMID 28514442, 32877691]; MTHFD1L (BioGRID) [PMID 31056398, 32628020].
CLPP interacts with MTHFD2 (BioGRID) [PMID 31056398, 32628020]; MTIF2 (BioGRID) [PMID 31056398, 32628020, 32877691]; MTNAP1 (BioGRID) [PMID 32628020]; MTO1 (BioGRID) [PMID 32628020]; MTPAP (BioGRID) [PMID 31056398, 32628020]; MTRES1 (BioGRID) [PMID 32628020, 32877691]; MTRF1 (IntAct/BioGRID) [PMID 26058080, 31056398, 32628020, 32877691]; MTRF1L (BioGRID) [PMID 31056398, 32628020]; MTX1 (BioGRID) [PMID 32628020]; MTX2 (BioGRID) [PMID 32628020]; MYG1 (BioGRID) [PMID 31056398]; NADK2 (BioGRID) [PMID 31056398, 32628020]; NARS2 (IntAct/BioGRID) [PMID 26058080, 31056398, 32628020]; NCAPG2 (BioGRID) [PMID 32628020]; NCLN (BioGRID) [PMID 32628020]; NDC1 (BioGRID) [PMID 32628020]; NDUFA10 (IntAct/BioGRID) [PMID 26186194, 28514442, 32628020]; NDUFA12 (BioGRID) [PMID 31056398, 32628020]; NDUFA13 (BioGRID) [PMID 32628020]; NDUFA2 (BioGRID) [PMID 31056398, 32628020]; NDUFA4 (IntAct/BioGRID) [PMID 26058080]; NDUFA5 (BioGRID) [PMID 32628020]; NDUFA6 (BioGRID) [PMID 31056398, 32628020]; NDUFA7 (BioGRID) [PMID 31056398, 32628020]; NDUFA9 (BioGRID) [PMID 32628020].
CLPP interacts with NDUFAB1 (BioGRID) [PMID 32628020]; NDUFAF1 (IntAct/BioGRID) [PMID 26058080, 31056398]; NDUFAF2 (BioGRID) [PMID 31056398, 32628020]; NDUFAF3 (BioGRID) [PMID 31056398, 32628020]; NDUFAF4 (BioGRID) [PMID 31056398, 32628020]; NDUFAF5 (BioGRID) [PMID 31056398, 32628020]; NDUFAF7 (BioGRID) [PMID 31056398, 32628020]; NDUFS1 (BioGRID) [PMID 32628020]; NDUFS2 (BioGRID) [PMID 31056398, 32628020]; NDUFS3 (BioGRID) [PMID 32628020]; NDUFS4 (BioGRID) [PMID 31056398, 32628020]; NDUFS6 (BioGRID) [PMID 31056398, 32628020]; NDUFS7 (BioGRID) [PMID 31056398, 32628020]; NDUFS8 (BioGRID) [PMID 31056398, 32628020]; NDUFV1 (BioGRID) [PMID 32628020]; NDUFV2 (BioGRID) [PMID 31056398, 32628020]; NDUFV3 (BioGRID) [PMID 31056398, 32628020]; NEURL4 (IntAct/BioGRID) [PMID 29426014, 32628020, 33961781]; NFS1 (IntAct/BioGRID) [PMID 26058080, 31056398, 32628020]; NFU1 (BioGRID) [PMID 31056398, 32628020]; NGEF (IntAct/BioGRID) [PMID 32203420]; NIPSNAP1 (IntAct/BioGRID) [PMID 26058080, 31056398, 32628020]; NIPSNAP2 (BioGRID) [PMID 31056398, 32628020]; NIPSNAP3A (BioGRID) [PMID 33961781]; NMD3 (BioGRID) [PMID 32628020].
CLPP interacts with NME4 (BioGRID) [PMID 31056398, 32628020]; NMNAT3 (BioGRID) [PMID 31056398]; NNT (BioGRID) [PMID 32628020]; NOA1 (BioGRID) [PMID 32628020]; NOC2L (BioGRID) [PMID 32628020]; NSUN4 (DIP) [PMID 27389535]; NT5DC2 (BioGRID) [PMID 32628020]; NT5DC3 (BioGRID) [PMID 32628020]; NTNG1 (BioGRID) [PMID 33961781]; NUBPL (BioGRID) [PMID 31056398, 32628020]; NUDT1 (BioGRID) [PMID 31056398, 32628020]; NUDT16L1 (BioGRID) [PMID 32628020]; NUDT19 (BioGRID) [PMID 31056398, 32628020]; NUTF2 (IntAct/BioGRID) [PMID 32296183]; OAT (BioGRID) [PMID 31536960, 32628020]; OGDH (BioGRID) [PMID 31056398, 32628020]; OXA1L (BioGRID) [PMID 31056398]; OXCT1 (IntAct/BioGRID) [PMID 26058080, 31056398, 32628020]; OXSM (BioGRID) [PMID 32628020]; P4HA3 (IntAct/BioGRID) [PMID 32296183]; PAICS (BioGRID) [PMID 31536960]; PAM16 (BioGRID) [PMID 31056398, 32628020]; PARL (BioGRID) [PMID 32628020]; PCBP2 (BioGRID) [PMID 32628020]; PCK2 (BioGRID) [PMID 31056398].
CLPP interacts with PDE12 (BioGRID) [PMID 31056398, 32628020]; PDHA1 (BioGRID) [PMID 32628020, 34079125]; PDHX (BioGRID) [PMID 32628020]; PDIA3 (BioGRID) [PMID 31056398]; PDK1 (IntAct/BioGRID) [PMID 29568061, 32628020]; PDK3 (IntAct/BioGRID) [PMID 26058080, 31056398, 32628020]; PDPR (BioGRID) [PMID 31056398]; PELO (BioGRID) [PMID 32628020]; PIGS (BioGRID) [PMID 32628020]; PIGT (BioGRID) [PMID 32628020]; PIGU (BioGRID) [PMID 32628020]; PIN1 (BioGRID) [PMID 31056398, 32628020]; PITRM1 (BioGRID) [PMID 31056398, 32628020]; PLEKHA4 (BioGRID) [PMID 31091453]; PLOD1 (BioGRID) [PMID 32628020]; PLSCR4 (IntAct/BioGRID) [PMID 32296183]; PMPCA (BioGRID) [PMID 31056398, 32628020, 32877691]; PMPCB (IntAct/BioGRID) [PMID 26058080, 32628020]; PNPLA8 (BioGRID) [PMID 32628020]; PNPT1 (BioGRID) [PMID 31056398, 32628020]; POLDIP2 (IntAct/BioGRID) [PMID 26058080, 32628020]; POLG (BioGRID) [PMID 31056398, 32628020]; POLG2 (IntAct/BioGRID) [PMID 26058080, 31056398, 32628020]; POLRMT (BioGRID) [PMID 31056398, 32628020]; PPA2 (IntAct/BioGRID) [PMID 26186194, 28514442, 31056398, 32628020].
CLPP interacts with PPIF (BioGRID) [PMID 31056398, 32628020]; PPP2CA (IntAct/BioGRID) [PMID 32296183]; PRDX4 (BioGRID) [PMID 31536960]; PREPL (BioGRID) [PMID 32628020]; PRKACA (BioGRID) [PMID 32628020]; PRKCA (BioGRID) [PMID 31056398]; PRORP (BioGRID) [PMID 32628020]; PRPF31 (BioGRID) [PMID 32628020]; PRPSAP2 (BioGRID) [PMID 32628020]; PSMB1 (IntAct/BioGRID) [PMID 32296183]; PTBP3 (BioGRID) [PMID 32628020]; PTCD1 (DIP) [PMID 27389535]; PTCD3 (BioGRID) [PMID 32628020]; PTDSS1 (BioGRID) [PMID 32628020]; PTDSS2 (BioGRID) [PMID 32628020]; PTGR3 (BioGRID) [PMID 31056398, 32628020]; PTPMT1 (BioGRID) [PMID 31056398, 32628020]; PYCR1 (BioGRID) [PMID 31056398, 31536960, 32628020]; PYCR2 (BioGRID) [PMID 31056398, 31536960, 32628020]; QRSL1 (IntAct/BioGRID) [PMID 26058080, 31056398, 32628020]; QSOX2 (BioGRID) [PMID 32628020]; RAB11B (DIP) [PMID 27389535]; RAB21 (BioGRID) [PMID 32628020]; RAB3B (BioGRID) [PMID 32628020]; RAB5IF (IntAct) [PMID 17353931].
CLPP interacts with RAB6A (BioGRID) [PMID 32628020]; RAB9A (BioGRID) [PMID 32628020]; RAD50 (BioGRID) [PMID 32628020]; RAP1A (BioGRID) [PMID 32628020]; RARS2 (BioGRID) [PMID 32628020]; RBM47 (BioGRID) [PMID 29395067]; RBPMS (IntAct/BioGRID) [PMID 32296183]; RCC1L (BioGRID) [PMID 33961781]; RCN2 (BioGRID) [PMID 31536960]; RFK (BioGRID) [PMID 32628020]; RHOG (BioGRID) [PMID 31871319, 32628020]; RPAP3 (BioGRID) [PMID 33961781]; RPS15A (BioGRID) [PMID 31056398]; RTN4IP1 (BioGRID) [PMID 31056398, 32628020]; SAP18 (IntAct) [PMID 17353931]; SARS2 (BioGRID) [PMID 32628020]; SCAMP3 (BioGRID) [PMID 32628020]; SCO1 (IntAct/BioGRID) [PMID 29568061]; SDHA (IntAct/BioGRID) [PMID 26058080, 31056398, 32628020]; SDHAF3 (BioGRID) [PMID 31056398, 32628020]; SDHB (DIP/BioGRID) [PMID 27389535, 31056398, 32628020]; SDHC (IntAct/BioGRID) [PMID 26058080]; SEC61A1 (BioGRID) [PMID 32628020]; SEC61B (BioGRID) [PMID 32628020]; SELENOI (BioGRID) [PMID 32628020].
CLPP interacts with SENP3 (BioGRID) [PMID 32628020]; SERBP1 (BioGRID) [PMID 33961781]; SFXN4 (BioGRID) [PMID 31056398, 32628020]; SHC1 (BioGRID) [PMID 32628020]; SHMT2 (BioGRID) [PMID 31056398, 31536960, 32628020]; SLC16A1 (BioGRID) [PMID 32628020]; SLC25A10 (BioGRID) [PMID 32628020]; SLC25A12 (BioGRID) [PMID 32628020]; SLC25A15 (BioGRID) [PMID 32628020]; SLC25A19 (BioGRID) [PMID 32628020]; SLC25A6 (BioGRID) [PMID 32628020]; SLC27A2 (BioGRID) [PMID 31056398]; SLC27A4 (BioGRID) [PMID 32628020]; SLC2A1 (BioGRID) [PMID 32628020]; SLC2A3 (BioGRID) [PMID 31536960]; SLC30A9 (BioGRID) [PMID 32628020]; SLC33A1 (BioGRID) [PMID 32628020]; SLC35E1 (BioGRID) [PMID 32628020]; SLC37A4 (BioGRID) [PMID 32628020]; SLC3A2 (BioGRID) [PMID 32628020]; SLIRP (BioGRID) [PMID 31056398, 32628020]; SNCA (IntAct/BioGRID) [PMID 30877431, 32814053]; SNRNP27 (IntAct/BioGRID) [PMID 28514442]; SPRED2 (BioGRID) [PMID 33961781]; SPRYD4 (BioGRID) [PMID 31056398, 32628020].
CLPP interacts with SRC (BioGRID) [PMID 32628020]; SSBP1 (IntAct/BioGRID) [PMID 26058080, 31056398, 32628020, 32877691]; STING1 (BioGRID) [PMID 33961781]; STOML2 (BioGRID) [PMID 32628020]; STT3A (BioGRID) [PMID 32628020]; STXBP3 (BioGRID) [PMID 32628020]; SUCLA2 (BioGRID) [PMID 31056398, 32628020]; SUCLG1 (BioGRID) [PMID 31056398, 32628020]; SUCLG2 (BioGRID) [PMID 31056398, 32628020]; SUPV3L1 (BioGRID) [PMID 31056398, 32628020]; SURF4 (BioGRID) [PMID 32628020]; SYT6 (BioGRID) [PMID 33961781]; TACO1 (BioGRID) [PMID 31056398, 32628020]; TARDBP (IntAct) [PMID 32814053]; TARS2 (BioGRID) [PMID 31056398, 32628020]; TBP (BioGRID) [PMID 32628020]; TBRG4 (BioGRID) [PMID 31056398, 32628020]; TECR (BioGRID) [PMID 32628020]; TEFM (BioGRID) [PMID 32628020]; TENT5C (BioGRID) [PMID 32963011]; TFAM (IntAct/BioGRID) [PMID 26058080, 31056398, 32628020]; THEM4 (BioGRID) [PMID 31056398, 32628020]; THEM6 (BioGRID) [PMID 32628020]; THG1L (BioGRID) [PMID 32628020]; THNSL1 (BioGRID) [PMID 31056398, 32628020].
CLPP interacts with THTPA (BioGRID) [PMID 32628020]; TIMM44 (BioGRID) [PMID 31056398, 32628020]; TIPARP (BioGRID) [PMID 33961781, 35439318]; TM9SF3 (BioGRID) [PMID 32628020]; TMEM165 (BioGRID) [PMID 32628020]; TMEM223 (BioGRID) [PMID 32628020]; TMEM256 (BioGRID) [PMID 32628020]; TMEM33 (BioGRID) [PMID 32628020]; TMEM43 (BioGRID) [PMID 32628020]; TMEM87A (BioGRID) [PMID 32628020]; TMEM97 (BioGRID) [PMID 32628020]; TMLHE (IntAct/BioGRID) [PMID 26058080, 32628020]; TMX3 (BioGRID) [PMID 32628020]; TNPO3 (IntAct/BioGRID) [PMID 32296183]; TRAP1 (DIP/BioGRID) [PMID 27389535, 34079125]; TRIM43 (IntAct/BioGRID) [PMID 28514442]; TRIM54 (IntAct/BioGRID) [PMID 31391242]; TRIM67 (BioGRID) [PMID 36215168]; TRIT1 (BioGRID) [PMID 32628020]; TRMT10C (BioGRID) [PMID 31056398, 32628020]; TRMT11 (BioGRID) [PMID 32628020]; TRMT2B (BioGRID) [PMID 32628020]; TRMT5 (BioGRID) [PMID 32628020]; TRMT61B (IntAct/BioGRID) [PMID 29568061]; TRNT1 (BioGRID) [PMID 32628020].
CLPP interacts with TRUB1 (BioGRID) [PMID 32628020]; TSFM (BioGRID) [PMID 32628020, 32877691]; TST (IntAct/BioGRID) [PMID 26058080, 31056398, 32628020]; TUFM (BioGRID) [PMID 32877691]; TWNK (BioGRID) [PMID 32628020]; UBAC2 (BioGRID) [PMID 32628020]; UBLCP1 (BioGRID) [PMID 32628020]; UQCC1 (IntAct/BioGRID) [PMID 28514442]; UQCR10 (IntAct/BioGRID) [PMID 26058080]; UQCRB (BioGRID) [PMID 31056398, 32628020]; UQCRFS1 (BioGRID) [PMID 32628020, 33961781]; USP47 (IntAct/BioGRID) [PMID 28514442]; VARS2 (BioGRID) [PMID 31056398, 32628020]; VMP1 (BioGRID) [PMID 32628020]; VPS4B (BioGRID) [PMID 32628020]; VWA8 (BioGRID) [PMID 31056398, 32628020]; WARS2 (IntAct/BioGRID) [PMID 26058080, 31056398, 32628020]; WFS1 (IntAct) [PMID 32814053]; XPNPEP3 (BioGRID) [PMID 31056398, 32628020]; YARS1 (BioGRID) [PMID 32628020]; YARS2 (BioGRID) [PMID 32628020]; YBEY (IntAct/BioGRID) [PMID 28514442, 32628020]; YIPF5 (BioGRID) [PMID 32628020]; ZNF133 (IntAct/BioGRID) [PMID 28514442].
CLPP is in a complex with CLPX (IntAct/CORUM) [PMID 14681455, 15522782, 16115876, 31056398].